# HMX2

Organism: Homo sapiens
Source: Harmonizome dataset Pathway Commons Protein-Protein Interactions
Set type: interacting protein
Association: protein-protein associations from low-throughput or high-throughput protein-protein interaction data
Measurement: association by data aggregation

H6 family homeobox 2. The protein encoded by this gene is a member of the NKL homeobox family of transcription factors. Members in this family are of ancient origin and play an important role in organ development during embryogenesis. A related mouse protein plays a role in patterning of inner ear structures. In humans, variations in a region containing this gene have been associated with inner ear malformations, vestibular dysfunction, and hearing loss. [provided by RefSeq, Aug 2012] (NCBI Entrez Gene Database, 3167)

Genes (10):
USP49, LGALS7B, HSPB1, RPL7, RPS12, STAMBPL1, SNRPA1, USP38, UBE2N, CLINT1

Link: http://www.ncbi.nlm.nih.gov/gene/3167
